# RP5-1115A15.2

Organism: Homo sapiens
Source: miEAA, NPInter mature

microRNAs (3):
hsa-miR-224-5p, hsa-miR-760, hsa-miR-27b-3p
